GO term: holocytochrome-c synthase activity
Species: Gallus gallus
Database: Gene Ontology annotations
Description: Catalysis of the reaction: holocytochrome c = apocytochrome c + heme.
Identifier: GO:0004408
Parent terms: is a carbon-sulfur lyase activity; is a catalytic activity, acting on a protein
Aspect: molecular function
Evidence codes: IBA biological aspect of ancestor; IEA electronic annotation; ISS sequence or structural similarity

Genes annotated directly (1):
- HCCS (holocytochrome c synthase): enables, IEA; ISS; IBA
